# Disorders of gallbladder/biliary tract/pancreas K11 GALLBILPANC

Organism: Homo sapiens
Source: Enrichr library UK Biobank GWAS v1
Set type: genes mapped to variants associated with a trait
Resource: https://www.ukbiobank.ac.uk/tag/gwas/

Genes (23):
- ABCB1 (ATP binding cassette subfamily B member 1)
- ABCG8 (ATP binding cassette subfamily G member 8)
- CAMKMT (calmodulin-lysine N-methyltransferase)
- CHCHD6 (coiled-coil-helix-coiled-coil-helix domain containing 6)
- CPS1 (carbamoyl-phosphate synthase 1)
- CYP7A1 (cytochrome P450 family 7 subfamily A member 1)
- FUT2 (fucosyltransferase 2 (H blood group))
- FUT3 (fucosyltransferase 3 (Lewis blood group))
- GCKR (glucokinase regulator)
- HNF1A (HNF1 homeobox A)
- HNF4A (hepatocyte nuclear factor 4 alpha)
- LRBA (LPS responsive beige-like anchor protein)
- MAMSTR (MEF2 activating motif and SAP domain containing transcriptional regulator)
- MARCHF8 (membrane associated ring-CH-type finger 8)
- MROH2A (maestro heat like repeat family member 2A)
- PREPL (prolyl endopeptidase like)
- SERPINA1 (serpin family A member 1)
- SLC26A3 (solute carrier family 26 member 3)
- SULT2A1 (sulfotransferase family 2A member 1)
- THADA (THADA armadillo repeat containing)
- TM4SF4 (transmembrane 4 L six family member 4)
- TTC39B (tetratricopeptide repeat domain 39B)
- UGT1A8 (UDP glucuronosyltransferase family 1 member A8)
